# KLHL38

Organism: Homo sapiens
Source: miEAA, miRTarBase mature

microRNAs (15):
hsa-miR-6743-5p, hsa-miR-486-3p, hsa-miR-4311, hsa-miR-4688, hsa-miR-6857-3p, hsa-miR-1324, hsa-miR-6758-5p, hsa-miR-3184-5p, hsa-miR-873-3p, hsa-miR-4499, hsa-miR-423-5p, hsa-miR-4756-3p, hsa-miR-4524a-3p, hsa-miR-6856-5p, hsa-miR-6761-5p
